Drugs and their targets in the Therapeutic Target Database (DSigDB)
Organism: Homo sapiens

4-Phenyl-1H-1,2,3-triazole: inhibitor of IDO1
2-Methoxy-1,4-naphthoquinone: inhibitor of IDO1
L-tryptophan: drug s of IDO1
1H-Indole-4,7-dione: inhibitor of IDO1
annulin C: inhibitor of IDO1
2-(p-Chlorobenzyl)isothiouronium chloride: inhibitor of IDO1
USAF PD-23: inhibitor of IDO1
Garveatin C: inhibitor of IDO1
4-Phenylimidazole: inhibitor of IDO1
CHEMBL202881: inhibitor of IDO1
MreB Perturbing Compound A22: inhibitor of IDO1
fumaric acid: drug s of IFNG
okadaic acid: inhibitor of DUSP1, IGF1R; drug s of IGF1R
JB1: inhibitor of IGF1R
NVP-ADW742: inhibitor of IGF1R
Linsitinib: inhibitor of IGF1R
NVP-AEW541: inhibitor of IGF1R, INSR; drug s of IGF1R
CHEMBL1240677: inhibitor of IGF1R, INSR
CHEMBL1240676: inhibitor of IGF1R, INSR
2-amino-5-phenylthiophene-3-carboxamide: inhibitor of IKBKB
3-amino-1-benzothiophene-2-carboxamide: inhibitor of IKBKB
3-amino-5-(4-chlorophenyl)thiophene-2-carboxamide: inhibitor of IKBKB
5-amino-2-(4-methylphenyl)-1,3-oxazole-4-carboxamide: inhibitor of IKBKB
2-amino-3-quinolinecarboxamide: inhibitor of IKBKB
SC-514: inhibitor of IKBKB
AGN-PC-00CFAL: inhibitor of IKBKB
CHEMBL311108: inhibitor of IKBKB
CHEMBL207987: inhibitor of IKBKB
DNC001254: inhibitor of IKBKB, CHUK, IKBKE
BMS-345541: inhibitor of IKBKB, CHUK, IKBKE
CHEMBL310975: inhibitor of IKBKB, CHUK, IKBKE
4-Hydroxynonenal: inhibitor of IKBKB, CHUK, IKBKE
Arsenenous acid: inhibitor of IKBKB, CHUK, IKBKE
SureCN3805703: inhibitor of IKBKB, CHUK, IKBKE; drug s of IKBKB, CHUK, IKBKE
Apilimod: inhibitor of IL12A; drug s of IL12A
mebeverine: drug s of IL13
Vidofludimus: multitarget of IL17A, DHODH; inhibitor of IL17A, DHODH; drug s of IL17A, DHODH
Ganite: inhibitor of IL1B; drug s of IL1B
D-glucosamine: inhibitor of IL1B; drug s of IL1B
Diacerein: inhibitor of IL1B
